Temporal epilepsy familial
Homo sapiens, Enrichr library Rare Diseases GeneRIF ARCHS4 Predictions

Set type: genes associated with a disease
Resource: https://www.ncbi.nlm.nih.gov/gene/about-generif

Genes (200):
ABCA2, ADAM11, ADCY1, ADGRB2, AGAP2, AK5, ANK2, APBA1, APBB1, APLP1, ARHGEF4, ARNT2, ASPNAT, ATP1A3, ATP1B2, ATP2B2, ATP2B3, ATP9A, B3GAT1, B4GAT1, BRSK1, BSN, CA11, CABP1, CADM2,
CADM3, CADM4, CALM1, CALM3, CAMK2A, CAMK2B, CAMK2N1, CASKIN1, CCK, CDK5R2, CEND1, CHD5, CHN1, CHRM1, CLIP3, CLSTN3, CPLX1, CPLX2, CREG2, CTNND2, DCLK1, DIRAS1, DIRAS2, DLG2, DLG4,
DLGAP1, DNAJC6, DNM1, DOCK3, ENC1, ENO2, EPB41L1, FAIM2, FAM131B, FAM163B, FBXL16, FRRS1L, GABBR1, GABBR2, GABRA1, GABRD, GABRG2, GALNT17, GAS7, GDI1, GNAO1, GPRC5B, GRIN1, GRIN2A, HCN2,
HPCA, HPCAL4, IDS, IQSEC3, JPH3, JPH4, KCNA2, KCNC1, KCNC2, KCNH3, KCNJ10, KCNJ4, KCNJ9, KCNQ2, KCNS1, KCNT1, KIAA0513, KIF1A, KIF1B, KIF3C, KIF5A, KNDC1, LGI3, LMTK3, LYNX1,
MAP1A, MAPK8IP1, MAPK8IP2, MAPRE3, MAPT, MBP, MTURN, NAPB, NCAM1, NCDN, NCS1, NDFIP1, NDRG2, NDRG4, NFASC, NGEF, NMNAT2, NPTXR, NRGN, NRXN1, NRXN2, NSG2, NYAP1, OLFM1, PACSIN1,
PALM, PAQR6, PCDHGC5, PDZD4, PEX5L, PHF24, PHYHIP, PIANP, PLEKHB1, PNMA2, PNMA8B, PPP2R2C, PREPL, PRKAR1B, PRRT2, PSD, PTPN5, RAB3A, RAB6B, RAPGEF4, RASGRF1, RBFOX1, RIMS3, RP5-1187M17.10, RPH3A,
RUNDC3A, SCAMP5, SCD5, SCN2A, SCN2B, SEPTIN3, SEPTIN4, SEPTIN5, SHC3, SLC12A5, SLC17A7, SLC1A2, SLC22A17, SLC6A1, SLC6A17, SLC6A7, SLC8A2, SNAP25, SNAP91, SNCB, SNPH, SPTBN4, SRCIN1, STMN3, STX1B,
STXBP1, SULT4A1, SV2A, SV2B, SYN1, SYN2, SYNGR1, SYP, SYT1, SYT11, THRA, TMEM130, TMEM151A, TMEM151B, TMEM59L, TMOD2, TPPP, TTLL7, TUBB4A, UNC13A, UNC5A, VAMP2, VSNL1, YWHAH, ZNF365
